# enhanced liver regeneration

Organism: Rattus norvegicus
Source: Rat Genome Database, Mammalian Phenotype annotations

increase in the renewal, repair, and/or regrowth of liver tissue following injury or disease

Genes whose perturbation gives this phenotype (1):
- Fabp1 (fatty acid binding protein 1): PMID:15532708

Identifier: MP:0005516
Synonyms: enhanced hepatic regeneration; improved hepatic regeneration; improved liver regeneration; increased hepatic regeneration; increased liver regeneration
Parent terms: is a abnormal liver regeneration
